microRNA set: MC2R
Species: Homo sapiens
Database: miEAA, miRTarBase mature

microRNAs (59):
- hsa-miR-103a-2-5p
- hsa-miR-130a-5p
- hsa-miR-130b-5p
- hsa-miR-133a-3p
- hsa-miR-133b
- hsa-miR-2110
- hsa-miR-23a-3p
- hsa-miR-23b-3p
- hsa-miR-23c
- hsa-miR-3120-5p
- hsa-miR-329-3p
- hsa-miR-3614-5p
- hsa-miR-362-3p
- hsa-miR-3671
- hsa-miR-376c-3p
- hsa-miR-3909
- hsa-miR-3941
- hsa-miR-409-5p
- hsa-miR-4252
- hsa-miR-4271
- hsa-miR-4432
- hsa-miR-4470
- hsa-miR-4639-3p
- hsa-miR-4668-5p
- hsa-miR-4722-3p
- hsa-miR-4725-3p
- hsa-miR-4753-3p
- hsa-miR-4778-3p
- hsa-miR-487a-5p
- hsa-miR-487b-5p
- hsa-miR-488-3p
- hsa-miR-499a-5p
- hsa-miR-508-5p
- hsa-miR-5197-5p
- hsa-miR-548ac
- hsa-miR-548bb-3p
- hsa-miR-548d-3p
- hsa-miR-548h-3p
- hsa-miR-548z
- hsa-miR-5587-5p
- hsa-miR-593-3p
- hsa-miR-603
- hsa-miR-607
- hsa-miR-616-3p
- hsa-miR-6500-3p
- hsa-miR-659-3p
- hsa-miR-6727-3p
- hsa-miR-676-5p
- hsa-miR-6760-3p
- hsa-miR-6780b-5p
- hsa-miR-6817-3p
- hsa-miR-6818-3p
- hsa-miR-6852-3p
- hsa-miR-6873-3p
- hsa-miR-6888-3p
- hsa-miR-6895-3p
- hsa-miR-7110-3p
- hsa-miR-8087
- hsa-miR-8485
